# U1 snRNP (GO:0005685)

Organism: Danio rerio
Source: FishEnrichr library GO Cellular Component 2018
Set type: genes annotated to a Gene Ontology cellular component

Genes (18):
luc7l3, snrpd3, snrpc, si:ch211-114c17, snrpf, snrpd3l, snrpa, zgc:158803, snrpd1, snrpb2, prpf40a, snrnp70, snrpe, snrpd2, luc7l, prpf39, snrpg, snrpb
